Organism: Homo sapiens
Source: Probes & Drugs

Targets (4):
- CA4 (carbonic anhydrase 4): biochemical pActivity 6.05
- CA5A (carbonic anhydrase 5A): biochemical pActivity 6.04
- CA9 (carbonic anhydrase 9): biochemical pActivity 6.27
- CA2 (carbonic anhydrase 2): biochemical pActivity 6.51

Compound: PD178885
